GO term: BRCA1-B complex
Species: Gallus gallus
Database: Gene Ontology annotations
Description: A protein complex that contains the BRCA1-BARD1 heterodimer, BACH1 and TopBP1, and binds to DNA during S phase at DNA damage sites.
Identifier: GO:0070532
Parent terms: is a nuclear protein-containing complex
Aspect: cellular component
Evidence codes: IBA biological aspect of ancestor; IEA electronic annotation

Genes annotated directly (3):
- BARD1 (BRCA1 associated RING domain 1): part of, IBA; IEA
- BRCA1 (BRCA1 DNA repair associated): part of, IBA; IEA
- TOPBP1 (topoisomerase (DNA) II binding protein 1): part of, IBA; IEA
